NOCICEPTIN
Homo sapiens, Probes & Drugs

Targets (4):
- OPRD1 (opioid receptor delta 1): cellular pActivity 5.54
- OPRK1 (opioid receptor kappa 1): cellular pActivity 6.83
- OPRL1 (opioid related nociceptin receptor 1): agonist; biochemical pActivity 9.82; cellular pActivity 9.41
- OPRM1 (opioid receptor mu 1): cellular pActivity 6.36
